Kinase: ALK (ALK receptor tyrosine kinase)
Species: Homo sapiens
Database: KEA3, STRING.bind library
Content: physical partners from STRING

Interacting proteins (41):
A1BG-AS1 ARF6 ARL15 BIRC6 CASK CBL CBLB CBLC CRK CRKL DLG5 EGFR EML4 ERBB2 ERBB3 ERBB4 GRAP GRAP2 GRAPL GRB2 GRID2IP IGDCC3 IRS1 LNX1 LRRN1
LTK MAGI3 MUSK MYCN NF1 PATJ PDZD2 PTN PTPN11 PTPN6 SGK3 SHC1 SHC2 SHC3 SHC4 SHF
